GO term: matrix side of mitochondrial inner membrane
Species: Bos taurus
Database: Gene Ontology annotations
Description: The leaflet of a mitochondrial inner membrane that faces the matrix, including any protein embedded in, attached to, or peripherally associated with it.
Identifier: GO:0099617
Parent terms: is a lumenal side of membrane; part of mitochondrial inner membrane
Aspect: cellular component
Evidence codes: IDA direct assay; IEA electronic annotation; ISS sequence or structural similarity

Genes annotated directly (6):
- DNAJC19 (DnaJ heat shock protein family (Hsp40) member C19): located in, ISS; IEA
- NDUFAF5 (NADH:ubiquinone oxidoreductase complex assembly factor 5): located in, IEA
- COA8 (cytochrome c oxidase assembly factor 8): located in, ISS
- BDH1 (3-hydroxybutyrate dehydrogenase 1): located in, IDA PMID:718894
- PAM16 (presequence translocase associated motor 16): colocalizes with, IEA
- NOA1A (nitric oxide associated 1 A): colocalizes with, IEA; ISS
